Kinase: CAMK2G (calcium/calmodulin dependent protein kinase II gamma)
Organism: Homo sapiens
Source: PTMsigDB
Category: kinase substrate sites curated by PhosphoSitePlus

Substrates and sites (6):
- CACNA1H (calcium voltage-gated channel subunit alpha1 H): S1198
- CAMK2G (calcium/calmodulin dependent protein kinase II gamma): S319; S280
- DAB2 (DAB adaptor protein 2): S723
- ITPKB (inositol-trisphosphate 3-kinase B): S174
- NR1H2 (nuclear receptor subfamily 1 group H member 2): S426
- OCLN (occludin): S471
